Gene list: MP_INCREASED_FOOT_PIGMENTATION
Species: Mus musculus
Database: MSigDB 2026.2.Mm, Mammalian Phenotype Ontology
Description: darker color of the foot surface due to excess pigment
Exact source: MP:0030051

Members (16):
Rps19 Mdm2 Egfr Rps20 Nf1 Trp53 Vangl1 Krt76 Krt2 Mdm4 Rad50 Mysm1 Rps12 Gnaq Rpl27a Gna11
